Organism: Macaca mulatta
Source: Gene Ontology annotations
Aspect: biological process
Evidence codes: IBA biological aspect of ancestor; IEA electronic annotation

Genes annotated directly (3):
- DEPTOR (DEP domain containing MTOR interacting protein): involved in, IBA; IEA
- GSK3B (glycogen synthase kinase 3 beta): involved in, IEA
- RPS6KB1 (ribosomal protein S6 kinase B1): involved in, IEA

GO term: negative regulation of TORC2 signaling
Any process that stops, prevents or reduces the frequency, rate or extent of TORC2 signaling.
Identifier: GO:1903940
Synonyms: down regulation of TORC2 signal transduction; down regulation of TORC2 signaling; down-regulation of TORC2 signal transduction; down-regulation of TORC2 signaling; downregulation of TORC2 signal transduction; downregulation of TORC2 signaling
Parent terms: is a negative regulation of TOR signaling; is a regulation of TORC2 signaling
Regulates: negatively regulates TORC2 signaling
